# regulation of skeletal muscle contraction by action potential

Organism: Macaca mulatta
Source: Gene Ontology annotations
Aspect: biological process
Evidence codes: IEA electronic annotation

Any action potential process that regulates skeletal muscle contraction.

Genes annotated directly (1):
- SCN4A (sodium voltage-gated channel alpha subunit 4): involved in, IEA

Identifier: GO:0100001
Parent terms: is a action potential; is a regulation of skeletal muscle contraction
